BIOCARTA_TEL_PATHWAY
Homo sapiens, MSigDB C2, Enrichment Map gene sets

Genes (12):
- EGFR (epidermal growth factor receptor)
- RB1 (RB transcriptional corepressor 1)
- IGF1R (insulin like growth factor 1 receptor)
- TERF1 (telomeric repeat binding factor 1)
- TERT (telomerase reverse transcriptase)
- XRCC5 (X-ray repair cross complementing 5)
- PRKCA (protein kinase C alpha)
- TEP1 (telomerase associated protein 1)
- BCL2 (BCL2 apoptosis regulator)
- PPP2CA (protein phosphatase 2 catalytic subunit alpha)
- TNKS (tankyrase)
- MYC (MYC proto-oncogene, bHLH transcription factor)
